Organism: Homo sapiens
Source: Enrichr library Elsevier Pathway Collection
Set type: genes taking part in a curated pathway
Resource: http://www.transgene.ru/disease-pathways/

Genes (24):
HIF1A, NFKBIA, RAF1, HSF1, LDHB, MAPK1, THBS1, SLC16A1, BSG, PECAM1, SLC16A3, KDR, SLC16A4, VEGFA, EGLN1, MYC, NDRG3, CD44, CXCL8, SLC16A7, LDHA, TGFB2, MAPK3, VHL

Set: Lactate as a Signaling Molecule in Cancer Cells
